microRNA set: histone H3-K4 demethylation
Species: Homo sapiens
Database: miEAA, miRPathDB GO Biological process mature

microRNAs (2):
- hsa-miR-3681-5p
- hsa-miR-6849-5p
